# GOBP_RESPONSE_TO_ETHER

Organism: Mus musculus
Source: MSigDB 2026.2.Mm, GO biological process

response to ether

Members (26):
Plcb1, Larp1, Zfp683, Golph3, Foxp3, Cav3, Abcb4, Lrrk2, Ptafr, Prkn, Arpc2, Cyp1a1, Mdm2, Foxp1, Ucp3, Cfl1, Oxt, Hnf1a, Lipa, Crh, Nfatc4, Zc3h12a, Cdk4, Plcg1, Ifitm5,
Hnrnpd

Exact source: GO:0045472
